MP_ABNORMAL_A_BAND_MORPHOLOGY
Mus musculus, MSigDB 2026.2.Mm, Mammalian Phenotype Ontology

any structural anomaly of the dark-staining region of a sarcomere that is situated between two I bands and marked by partial overlapping of thin (actin) and thick (myosin) filaments; an A band is anisotropic to polarized light and contains the entire length of a single thick filament; its center is traversed by the paler H zone, which in turn contains the M line

Exact source: MP:0030566

Members (10):
- Lmod2 (leiomodin 2 (cardiac))
- Myo18a (myosin XVIIIA)
- Neb (nebulin)
- Ttn (titin)
- Bin1 (bridging integrator 1)
- Mybpc3 (myosin binding protein C, cardiac)
- Capn3 (calpain 3)
- Smarcd3 (SWI/SNF related BAF chromatin remodeling complex subunit D3)
- Xirp1 (xin actin-binding repeat containing 1)
- Cap2 (cyclase associated actin cytoskeleton regulatory protein 2)
